# fructose-6-phosphate binding

Organism: Homo sapiens
Source: Gene Ontology annotations
Aspect: molecular function
Evidence codes: IBA biological aspect of ancestor; IDA direct assay; IEA electronic annotation

Binding to fructose 6-phosphate.

Genes annotated directly (4):
- GCKR (glucokinase regulator): enables, IDA PMID:14627435; IDA PMID:23621087; IBA
- PFKP (phosphofructokinase, platelet): enables, IBA
- PFKL (phosphofructokinase, liver type): enables, IDA PMID:6444721; IBA; IEA
- PFKM (phosphofructokinase, muscle): enables, IBA

Identifier: GO:0070095
Synonyms: fructose 6-phosphate binding
Parent terms: is a anion binding; is a carbohydrate derivative binding
